POU2F2 (part 2 of 4)
Homo sapiens, Harmonizome dataset ENCODE Transcription Factor Targets

POU class 2 homeobox 2. The protein encoded by this gene is a homeobox-containing transcription factor of the POU domain family. The encoded protein binds the octamer sequence 5'-ATTTGCAT-3', a common transcription factor binding site in immunoglobulin gene promoters. Several transcript variants encoding different isoforms have been found for this gene. [provided by RefSeq, Oct 2011] (NCBI Entrez Gene Database, 5452)

Link: http://www.ncbi.nlm.nih.gov/gene/5452
Set type: transcription factor
Association: target gene-transcription factor associations by binding of transcription factor near transcription start site of gene
Measurement: transcription factor DNA-binding by ChIP-seq

Genes, continued:
FAIM, FAM110A, FAM111A, FAM111B, FAM114A1, FAM114A2, FAM117A, FAM117B, FAM120A, FAM120AOS, FAM120B, FAM131A, FAM133B, FAM135A, FAM138A, FAM138B, FAM138C, FAM138D, FAM138E, FAM138F, FAM13B, FAM149B1, FAM153CP, FAM156A, FAM156B,
FAM157A, FAM157B, FAM161A, FAM161B, FAM162A, FAM167A, FAM167B, FAM168A, FAM168B, FAM174A, FAM174C, FAM177A1, FAM182A, FAM182B, FAM185A, FAM193B, FAM201A, FAM204A, FAM20B, FAM215A, FAM216A, FAM218A, FAM219A, FAM219B, FAM220A,
FAM222B, FAM225A, FAM225B, FAM227B, FAM234A, FAM241A, FAM24B, FAM24B-CUZD1, FAM27B, FAM27C, FAM32A, FAM3C, FAM41C, FAM43A, FAM47E, FAM50B, FAM53B, FAM53C, FAM66A, FAM66B, FAM66C, FAM66D, FAM66E, FAM76A, FAM76B,
FAM86B1, FAM86B2, FAM86C1P, FAM86C2P, FAM86DP, FAM86EP, FAM86FP, FAM86HP, FAM89B, FAM8A1, FAM90A1, FAM90A20, FAM90A25P, FAM91A1, FAM95B1, FAN1, FANCA, FANCB, FANCC, FANCD2, FANCF, FANCG, FANCI, FANCL, FANCM,
FARP2, FARS2, FARSA, FARSB, FAS, FAS-AS1, FASN, FASTK, FASTKD1, FASTKD2, FASTKD3, FASTKD4, FASTKD5, FAU, FAXDC2, FBF1, FBH1, FBL, FBLN7, FBN1, FBXL12, FBXL13, FBXL14, FBXL15, FBXL16,
FBXL17, FBXL18, FBXL19, FBXL19-AS1, FBXL20, FBXL3, FBXL4, FBXL5, FBXL6, FBXL8, FBXL9P, FBXO10, FBXO11, FBXO15, FBXO16, FBXO2, FBXO21, FBXO22, FBXO24, FBXO25, FBXO28, FBXO3, FBXO30, FBXO31, FBXO33,
FBXO34, FBXO36, FBXO38, FBXO4, FBXO42, FBXO44, FBXO45, FBXO46, FBXO48, FBXO5, FBXO7, FBXO8, FBXW11, FBXW2, FBXW4, FBXW5, FBXW7, FBXW8, FBXW9, FCAMR, FCER2, FCF1, FCGR1A, FCGR1BP, FCGR1CP,
FCGR2B, FCGR2C, FCHO1, FCHSD1, FCHSD2, FCMR, FCRL2, FCRL4, FCRLA, FDFT1, FDPS, FDX1, FDX2, FDXACB1, FDXR, FECH, FEM1A, FEM1B, FEM1C, FEN1, FER, FERMT3, FERRY3, FEZ1, FEZ2,
FFAR1, FFAR2, FGD6, FGF1, FGF11, FGF14-IT1, FGF18, FGF2, FGF7P3, FGF7P6, FGF8, FGFBP2, FGFBP3, FGFR1, FGFR1OP2, FGGY, FGR, FH, FHIP1A, FHIP1B, FHIT, FHOD1, FIBP, FICD, FIGNL1,
FIMP1, FIP1L1, FIRRM, FIS1, FITM2, FIZ1, FKBP11, FKBP14, FKBP15, FKBP1A, FKBP1A-SDCBP2, FKBP2, FKBP3, FKBP4, FKBP5, FKBP6, FKBP7, FKBP8, FKBPL, FKTN, FLAD1, FLCN, FLI1, FLII, FLJ13224,
FLJ21408, FLJ25758, FLJ30679, FLJ36000, FLJ37035, FLJ40194, FLJ42351, FLJ42627, FLJ43681, FLNB, FLOT2, FLVCR1, FLVCR1-DT, FLYWCH1, FLYWCH2, FMC1, FMNL1, FMNL3, FMO4, FN3KRP, FNBP1, FNBP4, FNDC11, FNDC3A, FNDC3B,
FNDC8, FNIP1, FNTA, FNTB, FOCAD, FOS, FOSB, FOSL1, FOSL2, FOXA3, FOXD2, FOXD4, FOXD4L1, FOXD4L3, FOXD4L4, FOXD4L5, FOXD4L6, FOXI1, FOXJ1, FOXJ3, FOXK1, FOXK2, FOXM1, FOXN2, FOXN3,
FOXO1, FOXO3, FOXP1, FOXP4, FOXRED1, FOXRED2, FPGS, FPGT, FPGT-TNNI3K, FRA10AC1, FRAT1, FRAT2, FRG1, FRG1BP, FRMD6-AS1, FRMD8, FRS2, FRS3, FRYL, FSAF1, FSCN1, FSD1L, FSD2, FSIP1, FSIP2,
FSTL3, FSTL5, FTH1, FTH1P3, FTL, FTO, FTSJ1, FTSJ3, FTX, FUBP1, FUBP3, FUCA1, FUCA2, FUNDC2, FUOM, FUS, FUT2BP, FUT4, FUT8, FUZ, FXN, FXR1, FXR2, FXYD2, FYB1,
FYCO1, FYN, FYRD1, FYTTD1, FZD1, FZD8, FZR1, G0S2, G2E3, G3BP1, G3BP2, G6PC3, GAA, GAB2, GABARAP, GABPA, GABPB1, GABPB1-IT1, GABPB2, GABRB2, GADD45A, GADD45B, GADD45G, GADD45GIP1, GAGE13,
GAGE2A, GAGE2B, GAGE2C, GAGE2D, GAGE2E, GAGE4, GAGE5, GAGE7, GAGE8, GAK, GALC, GALE, GALK2, GALNS, GALNT10, GALNT2, GALNT4, GALNT7, GALT, GAN, GANAB, GANC, GAPDH, GAPVD1, GAR1,
GARIN5A, GARRE1, GARS1, GART, GAS2, GAS5, GATAD1, GATAD2A, GATAD2B, GATB, GATC, GATD1, GATD3, GATM, GBA1, GBA1LP, GBE1, GBF1, GBP4, GBP6, GCA, GCAT, GCC1, GCC2, GCDH,
GCFC2, GCH1, GCHFR, GCLC, GCN1, GCNT1, GCSAM, GCSH, GDAP1, GDAP2, GDE1, GDF9, GDI2, GDPGP1, GEM, GEMIN2, GEMIN4, GEMIN5, GEMIN6, GEMIN7, GEMIN8, GEMIN8P4, GEN1, GET3, GET4,
GFER, GFI1, GFI1B, GFM1, GFM2, GFOD1, GFOD2, GFPT1, GFUS, GGA1, GGA2, GGA3, GGACT, GGCT, GGCX, GGH, GGN, GGNBP2, GGPS1, GGT3P, GGT5, GGTA1P, GGTLC1, GGTLC2, GH1,
GH2, GHITM, GHRL, GID4, GID8, GIGYF2, GIMAP7, GIMAP8, GIN1, GINM1, GINS1, GINS2, GINS3, GINS4, GIPR, GIT2, GJB2, GJD4, GK, GK5, GKAP1, GLA, GLB1L, GLCCI1, GLCE,
GLDC, GLE1, GLG1, GLI1, GLI4, GLIPR1, GLIPR1L1, GLIPR1L2, GLMN, GLMP, GLO1, GLOD4, GLRX3, GLRX5, GLS, GLT8D1, GLTP, GLTPD2, GLUD1, GLUD2, GLUL, GLYCTK, GLYR1, GM2A, GMCL1,
GMDS, GMEB1, GMEB2, GMFB, GMFG, GMIP, GMNN, GMPPA, GMPPB, GMPR2, GMPS, GNA13, GNAI2, GNAI3, GNAL, GNB1, GNB1L, GNB2, GNB3, GNG10, GNG2, GNG3, GNG5, GNG7, GNGT2,
GNL2, GNL3, GNPAT, GNPDA1, GNPDA2, GNPNAT1, GNPTAB, GNPTG, GNRHR2, GNS, GOLGA1, GOLGA2, GOLGA3, GOLGA4, GOLGA5, GOLGA6A, GOLGA6B, GOLGA6C, GOLGA6D, GOLGA6L1, GOLGA6L10, GOLGA6L5P, GOLGA6L6, GOLGA6L9, GOLGA7,
GOLGA8A, GOLGA8B, GOLGA8CP, GOLGA8EP, GOLGA8F, GOLGA8G, GOLGA8IP, GOLGB1, GOLIM4, GOLM2, GOLPH3, GOLT1B, GON4L, GON7, GOPC, GORAB, GORASP1, GORASP2, GOSR1, GOSR2, GOT1, GOT2, GPAA1, GPALPP1, GPAM,
GPAT4, GPATCH1, GPATCH11, GPATCH2, GPATCH2L, GPATCH3, GPATCH4, GPATCH8, GPBP1, GPBP1L1, GPCPD1, GPD2, GPER1, GPHN, GPHRA, GPHRB, GPI, GPKOW, GPN1, GPN2, GPN3, GPR107, GPR108, GPR132, GPR137,
GPR137B, GPR137C, GPR142, GPR15, GPR150, GPR155, GPR15LG, GPR18, GPR180, GPR183, GPR19, GPR55, GPR65, GPR88, GPRC5B, GPRC5C, GPS2, GPSM2, GPX1, GPX4, GRAMD1A, GRAMD1C, GRAMD2A, GRAMD2B, GRAP,
GRAP2, GRAPL, GRB2, GRHPR, GRIPAP1, GRK2, GRK3, GRK4, GRK5, GRK6, GRN, GRPEL1, GRPEL2, GRSF1, GRWD1, GSAP, GSDMD, GSE1, GSK3A, GSK3B, GSN, GSPT1, GSPT2, GSS, GSTA4,
GSTCD, GSTK1, GSTM1, GSTO1, GSTO2, GSTP1, GSTT1, GSTZ1, GTF2A1, GTF2A2, GTF2B, GTF2E1, GTF2E2, GTF2F1, GTF2H1, GTF2H2, GTF2H2B, GTF2H2C, GTF2H2C_2, GTF2H3, GTF2H5, GTF2I, GTF2IP1, GTF2IRD2, GTF2IRD2B,
GTF3A, GTF3C1, GTF3C2, GTF3C3, GTF3C4, GTF3C5, GTF3C6, GTPBP1, GTPBP10, GTPBP2, GTPBP3, GTPBP4, GTPBP8, GTSE1, GTSE1-DT, GTSF1, GUCD1, GUF1, GUK1, GUSB, GUSBP1, GUSBP11, GUSBP15, GUSBP2, GUSBP3,
GUSBP4, GUSBP5, GUSBP9, GXYLT1, GYG1, GYPC, GYS1, GZF1, H1-10, H1-10-AS1, H1-2, H1-3, H1-4, H1-5, H2AB1, H2AB2, H2AB3, H2AC11, H2AC12, H2AC13, H2AC14, H2AC15, H2AC16, H2AC17, H2AC18,
H2AC19, H2AC20, H2AC21, H2AC25, H2AC2P, H2AC4, H2AC6, H2AC7, H2AC8, H2AJ, H2AX, H2AZ1, H2AZ2, H2BC10, H2BC11, H2BC12, H2BC13, H2BC14, H2BC15, H2BC17, H2BC18, H2BC20P, H2BC21, H2BC26, H2BC3,
H2BC4, H2BC5, H2BC6, H2BC7, H2BC8, H2BC9, H2BP1, H3-3A, H3-3B, H3-4, H3-5, H3C1, H3C10, H3C11, H3C12, H3C13, H3C14, H3C15, H3C2, H3C3, H3C4, H3C6, H3C7, H3C8, H3P6,
H4C1, H4C11, H4C12, H4C13, H4C14, H4C15, H4C16, H4C2, H4C3, H4C4, H4C5, H4C6, H4C8, H4C9, H6PD, HAAO, HACD2, HACE1, HACL1, HACL2, HADH, HADHA, HADHB, HAGH, HAGHL,
HAPSTR1, HARBI1, HARS1, HARS2, HASPIN, HAT1, HAUS2, HAUS3, HAUS4, HAUS5, HAUS6, HAUS8, HAX1, HBP1, HBQ1, HBS1L, HCAR2, HCAR3, HCCS, HCFC1, HCFC1R1, HCFC2, HCG11, HCG18, HCG25,
HCK, HCLS1, HCRT, HCST, HDAC1, HDAC10, HDAC11, HDAC2, HDAC4, HDAC5, HDDC2, HDDC3, HDGF, HDGFL2, HDGFL3, HDHD2, HDHD3, HDHD5-AS1, HDIP1, HDLBP, HEATR1, HEATR3, HEATR5A, HEATR5B, HECA,
HECTD1, HECTD2, HECTD3, HECTD4, HEG1, HELB, HELLS, HELQ, HELZ, HELZ2, HEMK1, HEMK2, HENMT1, HERC1, HERC2, HERC2P2, HERC2P3, HERC2P7, HERC2P9, HERC4, HERC5, HERC6, HERPUD1, HERPUD2, HES1,
HES3, HES4, HES6, HES7, HEXA, HEXA-AS1, HEXD, HEXIM1, HEXIM2, HEY1, HGC6.3, HGH1, HGS, HGSNAT, HHAT, HIBADH, HIBCH, HIC1, HIC2, HIF1A, HIF1A-AS2, HIF1AN, HIGD1A, HIGD2A, HIGD2B,
HIKESHI, HILPDA, HINT1, HINT2, HINT3, HIP1, HIP1R, HIPK1, HIPK3, HIRA, HIRIP3, HIVEP1, HIVEP2, HIVEP3, HJURP, HK2, HLA-DQA1, HLA-DRB5, HLA-DRB6, HLA-E, HLA-H, HLA-L, HLCS, HLTF, HM13,
HMBOX1, HMBS, HMCES, HMG20A, HMG20B, HMGA1, HMGB1, HMGB2, HMGB3, HMGCL, HMGCR, HMGCS1, HMGN1, HMGN2, HMGN3, HMGN4, HMGN5, HMGXB3, HMGXB4, HMMR, HMOX1, HMOX2, HMSD, HMX2, HNF1B,
HNRNPA0, HNRNPA1, HNRNPA1L2, HNRNPA1P10, HNRNPA2B1, HNRNPA3, HNRNPAB, HNRNPC, HNRNPD, HNRNPDL, HNRNPF, HNRNPH1, HNRNPH2, HNRNPH3, HNRNPK, HNRNPL, HNRNPLL, HNRNPM, HNRNPR, HNRNPU, HNRNPUL1, HNRNPUL2, HNRNPUL2-BSCL2, HOMER1, HOMEZ,
HOOK2, HOOK3, HORMAD2, HOTAIRM1, HOXA1, HOXA10, HOXA10-HOXA9, HOXB2, HOXB4, HOXC10, HOXC4, HOXC5, HOXC6, HP1BP3, HPCAL4, HPD, HPDL, HPF1, HPS1, HPS3, HPS4, HPS5, HPS6, HRAS, HROB,
HS1BP3, HS2ST1, HS3ST3B1, HSBP1, HSBP1L1, HSCB, HSD11B1L, HSD17B10, HSD17B11, HSD17B12, HSD17B14, HSD17B4, HSD17B7, HSD17B7P2, HSD3B7, HSD52, HSDL2, HSF1, HSF2, HSF2BP, HSH2D, HSP90AA1, HSP90AB1, HSP90B1, HSPA13,
HSPA14, HSPA1L, HSPA2, HSPA4, HSPA4L, HSPA5, HSPA6, HSPA7, HSPA8, HSPA9, HSPB1, HSPB6, HSPBAP1, HSPBP1, HSPD1, HSPE1, HSPE1-MOB4, HSPH1, HTR5A, HTRA2, HTT, HTT-AS, HUS1, HUWE1, HVCN1,
HYAL2, HYAL3, HYCC1, HYCC2, HYOU1, HYPK, IARS1, IARS2, IBA57, IBTK, ICAM1, ICAM2, ICAM3, ICAM4, ICE1, ICE2, ICMT, ICOSLG, ID2, ID2B, ID3, IDE, IDH1, IDH2, IDH3A,
IDH3B, IDH3G, IDI1, IDNK, IDS, IER2, IER3, IER5, IER5L, IFFO1, IFI16, IFI27L1, IFI30, IFI35, IFI44, IFI44L, IFI6, IFIH1, IFIT1, IFIT2, IFIT5, IFITM1, IFITM2, IFITM3, IFNA21,
IFNAR1, IFNAR2, IFNGR1, IFNGR2, IFRD2, IFT122, IFT172, IFT20, IFT22, IFT25, IFT38, IFT46, IFT52, IFT56, IFT57, IFT70A, IFT70B, IFT74, IFT80, IFT81, IGDCC4, IGF1, IGF2BP3, IGF2R, IGFLR1,
IGHMBP2, IK, IKBIP, IKBKB, IKBKE, IKZF2, IKZF3, IKZF5, IL10, IL10RA, IL10RB, IL12A, IL12RB1, IL15, IL15RA, IL17RA, IL21R, IL22RA2, IL23A, IL23R, IL27, IL27RA, IL2RB, IL2RG, IL32,
IL3RA, IL4, IL40, IL4I1, IL4R, IL6ST, IL7, ILF2, ILF3, ILK, ILKAP, ILRUN, IMMP1L, IMMT, IMP3, IMP4, IMPA1, IMPACT, IMPDH2, INAFM1, INCA1, INCENP, ING1, ING2, ING3,
ING4, ING5, INIP, INKA2, INO80, INO80B, INO80B-WBP1, INO80C, INO80D, INO80E, INPP4A, INPP5A, INPP5B, INPP5D, INPP5E, INPP5K, INPPL1, INSIG1, INSIG2, INSR, INTS1, INTS10, INTS12, INTS13, INTS14,
INTS15, INTS2, INTS3, INTS4, INTS4P1, INTS4P2, INTS5, INTS6, INTS6L, INTS7, INTS9, INVS, IP6K1, IP6K2, IPCEF1, IPMK, IPO11, IPO13, IPO4, IPO7, IPO8, IPO9, IPPK, IQCB1, IQCC,
IQCH, IQCK, IQCN, IQGAP1, IQGAP2, IQGAP3, IQUB, IRAG1-AS1, IRAG2, IRAK1BP1, IRAK3, IRAK4, IREB2, IRF1, IRF2, IRF2BP1, IRF2BP2, IRF2BPL, IRF3, IRF4, IRF5, IRF7, IRF8, IRF9, IRGQ,
ISCA1, ISCU, ISG15, ISG20, ISG20L2, ISL2, ISOC1, ISOC2, IST1, ISY1, ISY1-RAB43, ISYNA1, ITCH, ITFG1, ITFG2, ITGA1, ITGA4, ITGAL, ITGAV, ITGAX, ITGB1, ITGB1BP1, ITGB1BP2, ITGB2, ITGB3,
ITGB3BP, ITGB7, ITGB8, ITM2C, ITPA, ITPK1-AS1, ITPKC, ITPR1, ITPR2, ITPR3, ITPRIPL2, ITSN1, ITSN2, IVD, IVNS1ABP, IWS1, IZUMO4, JADE1, JADE2, JAG1, JAG2, JAGN1, JAK1, JAK2, JAK3,
JAKMIP1, JARID2, JDP2, JHY, JKAMP, JMJD1C, JMJD4, JMJD6, JMJD7, JMJD7-PLA2G4B, JMJD8, JMY, JOSD1, JOSD2, JPT1, JPT2, JPX, JRK, JRKL, JTB, JUN, JUNB, JUND, KANSL1L, KANSL2,
KANSL3, KARS1, KAT2B, KAT5, KAT6A, KAT6B, KAT7, KAT8, KATNA1, KATNAL1, KATNAL2, KATNB1, KATNBL1, KATNIP, KAZALD1, KAZN, KBTBD2, KBTBD3, KBTBD4, KBTBD6, KBTBD7, KBTBD8, KCMF1, KCNA6, KCNAB2,
KCNAB3, KCNC3, KCND2, KCNG3, KCNH1, KCNH4, KCNK1, KCNMB2, KCNN3, KCNN4, KCNQ1OT1, KCNQ5, KCTD10, KCTD11, KCTD12, KCTD13, KCTD16, KCTD18, KCTD19, KCTD2, KCTD20, KCTD21, KCTD5, KCTD7, KCTD9,
KDELR1, KDELR2, KDM1A, KDM1B, KDM2A, KDM3A, KDM3B, KDM4A, KDM4B, KDM4C, KDM4D, KDM5A, KDM5B, KDM5C, KDM5D, KDM6A, KDM6B, KDM7A, KDM8, KDSR, KEAP1, KGD4, KHDC1, KHDC4, KHDRBS1,
KHK, KHNYN, KHSRP, KIAA0040, KIAA0232, KIAA0319L, KIAA0513, KIAA0586, KIAA0753, KIAA0825, KIAA1143, KIAA1191, KIAA1328, KIAA1586, KIAA1958, KIAA2013, KICS2, KIDINS220, KIF11, KIF13A, KIF13B, KIF14, KIF15, KIF18A, KIF18B,
KIF1B, KIF1C, KIF20A, KIF20B, KIF21A, KIF22, KIF23, KIF24, KIF26B, KIF27, KIF2A, KIF2C, KIF3A, KIF3B, KIF5B, KIF6, KIF9, KIFAP3, KIFBP, KIN, KIR2DL1, KIR2DL3, KIR2DS4, KIR3DL1, KIR3DL2,
KIZ, KL, KLC1, KLC2, KLC3, KLC4, KLF10, KLF12, KLF13, KLF16, KLF2, KLF6, KLF7, KLF9, KLHDC1, KLHDC10, KLHDC2, KLHDC3, KLHDC4, KLHDC8B, KLHDC9, KLHL11, KLHL12, KLHL15, KLHL17,
KLHL18, KLHL20, KLHL21, KLHL24, KLHL26, KLHL27, KLHL28, KLHL42, KLHL5, KLHL6, KLHL7, KLHL8, KLHL9, KLKP1, KLLN, KMT2A, KMT2C, KMT2D, KMT2E, KMT5A, KMT5B, KMT5C, KNL1, KNOP1, KNSTRN,
KNTC1, KPNA1, KPNA2, KPNA3, KPNA4, KPNA5, KPNA6, KPNB1, KPTN, KRABD5, KRAS, KRCC1, KRI1, KRIT1, KRR1, KRT32, KRTCAP2, KRTCAP3, KSR1, KTI12, KXD1, KYAT1, KYAT3, L2HGDH, L3HYPDH,
L3MBTL2, LACC1, LACTB2, LAMC1, LAMP1, LAMP3, LAMTOR1, LAMTOR2, LAMTOR3, LAMTOR4, LAMTOR5, LANCL1, LANCL2, LAP3, LAPTM4A, LAPTM5, LARGE1, LARP1B, LARP4, LARP7, LARS1, LARS2, LAS1L, LASP1, LAT2,
LATS1, LATS2, LAX1, LBH, LBR, LCA5L, LCAT, LCK, LCLAT1, LCMT2, LCN15, LCOR, LCORL, LCP1, LCTL, LDAH, LDB1, LDB3, LDHA, LDHB, LDLR, LEKR1, LEMD2, LEMD3, LENG1,
LENG8, LENG9, LEO1, LEPR, LEPROT, LEPROTL1, LETM1, LETM2, LETMD1, LGALS1, LGALS14, LGALS17A, LGALS2, LGALS3, LGALS8-AS1, LGALS9, LGALS9B, LGALS9C, LGMN, LGR4, LHFPL1, LHFPL2, LHPP, LHX2, LIAS,
LIAT1, LIG1, LIG3, LIG4, LILRA2, LILRA6, LILRB1, LILRB3, LIMA1, LIMD1, LIMD2, LIME1, LIMK2, LIMS1, LIMS3, LIMS3-LOC440895, LIMS4, LIN37, LIN52, LIN54, LIN7C, LIN9, LINC00029, LINC00115, LINC00173,
LINC00200, LINC00235, LINC00240, LINC00265, LINC00273, LINC00304, LINC00309, LINC00324, LINC00336, LINC00339, LINC00426, LINC00467, LINC00471, LINC00494, LINC00515, LINC00526, LINC00652, LINC00685, LINC01011, LINC01465, LINC01547, LINC01551, LINC01816, LINC02210, LINC02381,
LINC02389, LINC02716, LINC02875, LINC02878, LINC02909, LINC02913, LINC03033, LINC03040, LINC03042, LINS1, LIPA, LIPG, LIPT1, LIPT2, LITAF, LIX1L, LLGL2, LLPH, LMAN1, LMAN2, LMAN2L, LMBR1, LMBR1L, LMBRD1, LMBRD2,
LMCD1, LMF2, LMLN, LMNA, LMNB1, LMNB2, LMO2, LMO3, LMO4, LMTK2, LNP1, LNPEP, LNPK, LNX2, LOC100093631, LOC100128164, LOC100128398, LOC100128573, LOC100128682, LOC100129034, LOC100129046, LOC100129083, LOC100129361, LOC100129518, LOC100129917,
LOC100130093, LOC100130298, LOC100130357, LOC100130451, LOC100130691, LOC100130872, LOC100130950, LOC100130987, LOC100130992, LOC100131289, LOC100131347, LOC100131564, LOC100131655, LOC100131691, LOC100132077, LOC100132111, LOC100132352, LOC100132356, LOC100132741, LOC100132891, LOC100133091, LOC100133315, LOC100133920, LOC100134368, LOC100134868,
LOC100190986, LOC100240734, LOC100240735, LOC100268168, LOC100270746, LOC100270804, LOC100272216, LOC100272217, LOC100287015, LOC100287042, LOC100287944, LOC100288069, LOC100288181, LOC100288778, LOC100288842, LOC100288846, LOC100289230, LOC100289361, LOC100289495, LOC100289511, LOC100289561, LOC100294362, LOC100379224, LOC100499194, LOC100499489,
LOC100505549, LOC100505658, LOC100505666, LOC100505912, LOC100506023, LOC100506083, LOC100506123, LOC100506207, LOC100506469, LOC100506713, LOC100506746, LOC100506801, LOC100506804, LOC100506844, LOC100506990, LOC100507053, LOC100507217, LOC100507250, LOC100507346, LOC100507373, LOC100507462, LOC100507501, LOC100507557, LOC100507564, LOC100507577,
LOC100507600, LOC100507634, LOC100630918, LOC100630923, LOC115110, LOC143666, LOC145783, LOC148413, LOC150776, LOC152225, LOC153684, LOC154761, LOC155060, LOC202181, LOC220729, LOC256880, LOC257396, LOC283194, LOC283710, LOC283922, LOC284648, LOC284837, LOC285074, LOC285484, LOC286059,
LOC286190, LOC286367, LOC338963, LOC339803, LOC339807, LOC339874, LOC344967, LOC374443, LOC388242, LOC388692, LOC389247, LOC389765, LOC389906, LOC391322, LOC399815, LOC400927, LOC400958, LOC401463, LOC439994, LOC440028, LOC440300, LOC440434, LOC440461, LOC440600, LOC440700,
LOC441242, LOC441454, LOC442132, LOC541473, LOC554206, LOC606724, LOC613037, LOC613038, LOC63930, LOC642236, LOC642361, LOC642846, LOC642852, LOC642929, LOC643339, LOC643770, LOC644656, LOC644961, LOC645166, LOC645513, LOC645752, LOC646626, LOC646862, LOC646938, LOC647323,
LOC648691, LOC648987, LOC652276, LOC653513, LOC654342, LOC728024, LOC728175, LOC728323, LOC728554, LOC728613, LOC728730, LOC728743, LOC728752, LOC729603, LOC730101, LOC81691, LOC91450, LOC93622, LOH12CR2, LONP1, LONP2, LONRF1, LOXL3, LPAR2, LPAR5,
LPCAT1, LPCAT3, LPCAT4, LPIN1, LPIN2, LPXN, LRBA, LRCH1, LRCH3, LRCH4, LRFN4, LRIF1, LRIG1, LRIG2, LRP10, LRP12, LRP6, LRP8, LRPAP1, LRPPRC, LRR1, LRRC14, LRRC23, LRRC24, LRRC25,
LRRC27, LRRC28, LRRC34, LRRC36, LRRC37A3, LRRC3C, LRRC4, LRRC40, LRRC41, LRRC42, LRRC43, LRRC46, LRRC47, LRRC56, LRRC57, LRRC58, LRRC59, LRRC61, LRRC73, LRRC8A, LRRC8B, LRRC8C, LRRC8C-DT, LRRC8D, LRRCC1,
LRRFIP2, LRRIQ3, LRRK1, LRRK2, LRSAM1, LRTOMT, LRWD1, LSG1, LSM1, LSM10, LSM11, LSM12, LSM14A, LSM14B, LSM3, LSM4, LSM5, LSM6, LSM7, LSP1, LSR, LSS, LTA4H, LTAP1, LTN1,
LTO1, LTV1, LUC7L, LUC7L2, LUC7L3, LUZP6, LXN, LY6E, LY6E-DT, LY75, LY75-CD302, LY86, LY9, LYAR, LYL1, LYN, LYPLA1, LYPLA2, LYPLAL1, LYRM1, LYRM2, LYRM4, LYRM7, LYSET, LYSMD1,
LYSMD2, LYSMD3, LYST, LZIC, LZTFL1, LZTR1, LZTS2, M6PR, MAB21L3, MACC1, MACIR, MACO1, MACROH2A1, MAD1L1, MAD2L1, MAD2L1BP, MADD, MAEA, MAF, MAF1, MAFA, MAFG, MAFG-AS1, MAGEF1, MAGIX,
MAGOH, MAGOHB, MAGT1, MAIP1, MAK, MAK16, MAL, MALAT1, MALSU1, MALT1, MAMDC4, MAML1, MAML2, MAMSTR, MAN1A1, MAN1A2, MAN1B1, MAN2A1, MAN2A2, MAN2B1, MAN2B2, MAN2C1, MANBA, MANBAL, MANEA,
MANF, MAP10, MAP1LC3B, MAP1LC3B2, MAP1S, MAP2, MAP2K1, MAP2K2, MAP2K4, MAP2K5, MAP2K6, MAP2K7, MAP3K1, MAP3K10, MAP3K11, MAP3K12, MAP3K13, MAP3K14, MAP3K20, MAP3K3, MAP3K4, MAP3K5, MAP3K7, MAP3K7CL, MAP3K8,
MAP4, MAP4K1, MAP4K3, MAP4K4, MAP4K5, MAP7D1, MAP9, MAPDA, MAPK1, MAPK14, MAPK1IP1L, MAPK3, MAPK6, MAPK7, MAPK8IP3, MAPK9, MAPKAP1, MAPKAPK5, MAPKAPK5-AS1, MAPKBP1, MAPRE1, MAPRE2, MARCHF3, MARCHF5, MARCHF6,
MARCHF7, MARCHF8, MARCKS, MARCKSL1, MARF1, MARK2, MARK2P9, MARK3, MARS1, MARS2, MAST2, MAST3, MASTL, MAT2A, MATCAP1, MATCAP2, MATR3, MAU2, MAVS, MAX, MAZ, MB21D2, MBD1, MBD2, MBD3,
MBD3L2, MBD3L3, MBD3L4, MBD3L5, MBD4, MBD5, MBD6, MBIP, MBLAC1, MBLAC2, MBNL1, MBNL3, MBOAT1, MBOAT2, MBOAT7, MBP, MBTD1, MBTPS1, MBTPS2, MC1R, MCAM, MCAT, MCCC1, MCCC2, MCCD1,
MCEE, MCFD2, MCIDAS, MCL1, MCM2, MCM3, MCM3AP, MCM3AP-AS1, MCM4, MCM5, MCM6, MCM7, MCM8, MCMBP, MCOLN1, MCOLN2, MCOLN3, MCPH1, MCRIP1, MCRIP2, MCRS1, MCTS1, MCTS2, MCUB, MCUR1,
MDC1, MDFIC, MDH1, MDH1B, MDH2, MDM2, MDM4, MDN1, MDP1, ME1, ME2, MEA1, MEAF6, MEAK7, MECP2, MECR, MED1, MED10, MED11, MED13, MED14, MED15, MED16, MED17, MED18,
MED19, MED20, MED21, MED22, MED23, MED24, MED25, MED26, MED27, MED28, MED29, MED30, MED31, MED4, MED6, MED7, MED8, MED9, MEF2A, MEF2B, MEF2D, MEGF8, MEIG1, MEIS2, MELK,
MELTF, MELTF-AS1, MEMO1, MEN1, MEOX1, MEPCE, MESD, MESP1, METAP1, METAP1D, METAP2, METTL1, METTL13, METTL14, METTL15, METTL16, METTL17, METTL18, METTL21A, METTL22, METTL23, METTL25, METTL25B, METTL26, METTL2A,
METTL2B, METTL3, METTL4, METTL5, METTL6, METTL8, METTL9, MEX3C, MFAP1, MFAP3, MFN1, MFN2, MFNG, MFSD1, MFSD11, MFSD12, MFSD2A, MFSD8, MGA, MGAT1, MGAT2, MGAT3, MGAT4B, MGAT5, MGC16275,
MGC72080, MGLL, MGME1, MGMT, MGRN1, MGST1, MGST2, MGST3, MIA-RAB4B, MIA2, MIB2, MICAL1, MICALL1, MICOS10, MICOS10-NBL1, MICOS13, MICU1, MICU2, MID1IP1, MIDEAS, MIDN, MIEF1, MIEF2, MIEN1, MIER1,
MIER3, MIF, MIF4GD, MIGA1, MIGA2, MIIP, MIMS1, MINDY1, MINDY2, MINK1, MINPP1, MIOS, MIPEP, MIR10A, MIR1181, MIR1184-1, MIR1184-2, MIR1184-3, MIR1204, MIR1207, MIR1226, MIR1227, MIR1229, MIR1238, MIR1244-1,
MIR1244-2, MIR1244-3, MIR1245A, MIR1245B, MIR1260B, MIR128-1, MIR1281, MIR1282, MIR1286, MIR1292, MIR1307, MIR130B, MIR1324, MIR141, MIR142, MIR146A, MIR146B, MIR1470, MIR148A, MIR150, MIR153-1, MIR1538, MIR1539, MIR155, MIR155HG,
MIR17, MIR17HG, MIR181A2HG, MIR18A, MIR1908, MIR191, MIR1913, MIR1914, MIR1915, MIR1915HG, MIR1973, MIR19A, MIR200C, MIR20A, MIR21, MIR210, MIR210HG, MIR2110, MIR2277, MIR22HG, MIR23A, MIR23AHG, MIR24-2, MIR25, MIR27A,
MIR301B, MIR3064, MIR30E, MIR3124, MIR3142, MIR3143, MIR3153, MIR3175, MIR3176, MIR3177, MIR3178, MIR3179-1, MIR3179-2, MIR3179-3, MIR3180-1, MIR3180-2, MIR3180-3, MIR3180-4, MIR3180-5, MIR3184, MIR3187, MIR3188, MIR3189, MIR3190, MIR3191,
MIR3199-1, MIR3199-2, MIR320A, MIR339, MIR33B, MIR3609, MIR3610, MIR3613, MIR3615, MIR3648-1, MIR3649, MIR3651, MIR3652, MIR3654, MIR3655, MIR3656, MIR365A, MIR3660, MIR3661, MIR3662, MIR3665, MIR3667HG, MIR3675, MIR3678, MIR3680-1,
MIR3684, MIR3687-1, MIR3689A, MIR3689B, MIR3689C, MIR3689D1, MIR3689D2, MIR3689E, MIR3689F, MIR3912, MIR3913-1, MIR3913-2, MIR3917, MIR3918, MIR3925, MIR3928, MIR3939, MIR3944, MIR3945, MIR3975, MIR423, MIR425, MIR4257, MIR4258, MIR4285,
MIR4321, MIR4322, MIR4426, MIR4434, MIR4435-1, MIR4435-2, MIR4439, MIR4442, MIR4449, MIR4453, MIR4453HG, MIR4456, MIR4461, MIR4462, MIR4469, MIR4470, MIR4479, MIR4482, MIR4485, MIR4491, MIR4493, MIR4505, MIR4513, MIR4515, MIR4516,
MIR4519, MIR4520-1, MIR4520-2, MIR4521, MIR4522, MIR4523, MIR4526, MIR4530, MIR4638, MIR4645, MIR4647, MIR4651, MIR4659A, MIR4659B, MIR4665, MIR4672, MIR4674, MIR4678, MIR4683, MIR4687, MIR4690, MIR4707, MIR4710, MIR4724, MIR4727,
MIR4733, MIR4734, MIR4736, MIR4737, MIR4738, MIR4739, MIR4741, MIR4745, MIR4749, MIR4750, MIR4751, MIR4754, MIR4756, MIR4757, MIR4767, MIR4781, MIR4784, MIR4795, MIR484, MIR5047, MIR517C, MIR520H, MIR548C, MIR548Z, MIR564,
MIR567, MIR574, MIR589, MIR602, MIR611, MIR612, MIR623, MIR632, MIR636, MIR638, MIR639, MIR641, MIR647, MIR650, MIR658, MIR659, MIR663A, MIR7-3, MIR7-3HG, MIR760, MIR762, MIR766, MIR9-1, MIR9-2, MIR92B,
MIR933, MIR941-1, MIR941-2, MIR941-3, MIR941-4, MIRLET7I, MIS12, MIS18A, MIS18BP1, MISO1, MITD1, MIX23, MKI67, MKKS, MKLN1, MKNK1, MKNK2, MKRN1, MKRN2, MKS1, MLEC, MLF2, MLH1, MLH3, MLLT1,
MLLT10, MLLT11, MLLT3, MLLT6, MLST8, MLX, MLXIP, MMAA, MMAB, MMACHC, MMADHC, MMD, MMGT1, MMP17, MMP23B, MMS19, MMS22L, MMUT, MNAT1, MND1, MNMIP1, MNS1, MNT, MOAP1, MOB1A
